dendriole
Gallus gallus, Gene Ontology annotations

Small dendrites that makes up a brush structure found as the terminal specialization of a dendrite of a unipolar brush cell (UBC).

Identifier: GO:0044293
Parent terms: is a dendrite terminus
Aspect: cellular component
Evidence codes: ISS sequence or structural similarity

Genes annotated directly (1):
- CALB2 (calbindin 2): located in, ISS
